Organism: Homo sapiens
Source: miEAA, Cellular miRNAome Highly expressed mature

microRNAs (12):
- hsa-miR-181a-5p
- hsa-let-7f-5p
- hsa-miR-205-5p
- hsa-miR-22-3p
- hsa-miR-21-5p
- hsa-miR-191-5p
- hsa-miR-27a-3p
- hsa-miR-31-5p
- hsa-let-7a-5p
- hsa-miR-99b-5p
- hsa-miR-100-5p
- hsa-miR-92a-3p

microRNA set: Highly expressed in Urothelial cell
